Set: ATP12A
Species: Homo sapiens
Database: Enrichr library BioPlex 2017
Set type: proteins that physically interact with the named protein or belong to its complex
Resource: http://bioplex.hms.harvard.edu/

Genes (51):
ADORA3, AGK, AGTR1, ART3, ATP1B3, C1QB, C5AR2, CD300C, CLEC2D, CTDSP1, DHCR24, DLK1, ENSA, FAM174A, FCGR3B, FEZ1, FPR2, GLMP, GRPR, HLA-B, HS2ST1, HSD17B6, IL13RA2, IRGC, ITM2A,
MRAP2, ODF4, P2RY14, PACC1, PRG3, PTGFR, PTH1R, RAB2B, RARS2, RETREG3, S1PR1, SLAMF1, SLC15A1, SLC2A5, SLC37A3, SPINT2, SRPRB, SUSD4, TACR1, TIMM23, TMED2, TMEM223, TNFRSF9, TRABD, TRARG1,
WBP1
